pyrimidine nucleobase catabolic process
Xenopus tropicalis, Gene Ontology annotations

The chemical reactions and pathways resulting in the breakdown of pyrimidine nucleobases, 1,3-diazine, organic nitrogenous bases.

Identifier: GO:0006208
Synonyms: pyrimidine base breakdown; pyrimidine base catabolic process; pyrimidine base catabolism; pyrimidine base degradation
Parent terms: is a pyrimidine nucleobase metabolic process; is a nucleobase catabolic process; is a pyrimidine-containing compound catabolic process
Child terms with annotated genes: thymine catabolic process (2); uracil catabolic process (1)
Aspect: biological process
Evidence codes: IBA biological aspect of ancestor

Genes annotated directly (1):
- dpys (dihydropyrimidinase): involved in, IBA

Shown not to apply (5):
- crmp1 (collapsin response mediator protein 1): involved in, IBA
- dpysl2 (dihydropyrimidinase like 2): involved in, IBA
- dpysl3 (dihydropyrimidinase like 3): involved in, IBA
- dpysl4 (dihydropyrimidinase like 4): involved in, IBA
- dpysl5 (dihydropyrimidinase like 5): involved in, IBA

Further genes annotated to more specific terms (2):
- aldh6a1 (aldehyde dehydrogenase 6 family member A1)
- dpyd (dihydropyrimidine dehydrogenase)
